MAP kinase activity
Mus musculus, Gene Ontology annotations

Catalysis of the reaction: protein + ATP = protein phosphate + ADP. This reaction is the phosphorylation of proteins. Mitogen-activated protein kinase; a family of protein kinases that perform a crucial step in relaying signals from the plasma membrane to the nucleus. They are activated by a wide range of proliferation- or differentiation-inducing signals; activation is strong with agonists such as polypeptide growth factors and tumor-promoting phorbol esters, but weak (in most cell backgrounds) by stress stimuli.

Identifier: GO:0004707
Synonyms: ERK1; mitogen activated kinase activity
Parent terms: is a protein serine/threonine kinase activity
Child terms with annotated genes: JUN kinase activity (3)
Aspect: molecular function
Evidence codes: IDA direct assay; IEA electronic annotation; IMP mutant phenotype; ISO sequence orthology; ISS sequence or structural similarity; TAS traceable author statement

Genes annotated directly (12):
- Mapk15 (mitogen-activated protein kinase 15): enables, IEA; ISS; ISO
- Mapk14 (mitogen-activated protein kinase 14): enables, IDA PMID:11593045; IDA PMID:15304486; IDA PMID:19289495; IMP (part of MAPK cascade; part of osteoblast differentiation; part of bone development; directly positively regulates DNA-binding transcription factor activity) PMID:20551513; 4 more
- Mapk6 (mitogen-activated protein kinase 6): enables, IDA PMID:15577943; IEA
- Mapk13 (mitogen-activated protein kinase 13): enables, IDA PMID:19135240; IEA; ISS; ISO
- Nlk (nemo like kinase): enables, IDA PMID:9448268; IEA
- Mapk7 (mitogen-activated protein kinase 7): enables, IEA; ISO
- Map3k7 (mitogen-activated protein kinase kinase kinase 7): enables, IEA; ISO
- Mapk1 (mitogen-activated protein kinase 1): enables, IMP PMID:11841548; IDA PMID:12223545; IDA PMID:15314156; IDA PMID:15896720; 11 more
- Map2k7 (mitogen-activated protein kinase kinase 7): enables, IDA PMID:9405446
- Mapk3 (mitogen-activated protein kinase 3): enables, TAS PMID:11684667; IMP PMID:11841548; IDA PMID:15314156; IDA PMID:1717989; 3 more
- Mapk11 (mitogen-activated protein kinase 11): enables, IMP (part of MAPK cascade; part of osteoblast differentiation; part of bone development; occurs in cytosol; directly positively regulates DNA-binding transcription factor activity) PMID:20551513; IEA; ISO; ISS PMID:8663524
- Mapk12 (mitogen-activated protein kinase 12): enables, IEA; ISO

Genes annotated directly: enables, IEA (4):
- Mapk10 (mitogen-activated protein kinase 10)
- Mapk9 (mitogen-activated protein kinase 9)
- Mapk8 (mitogen-activated protein kinase 8)
- Mapk4 (mitogen-activated protein kinase 4)
